# Calcium signaling pathway

Organism: Danio rerio
Source: FishEnrichr library KEGG 2019
Set type: genes taking part in a curated pathway

Genes (203):
adcy1a, adcy1b, adcy2a, adcy2b, adcy3a, adcy7, adcy8, adcy9, adora2aa, adora2ab, adra1aa, adra1ab, adra1ba, adra1bb, adra1d, adrb1, adrb2a, adrb2b, adrb3a, adrb3b, atp2a1, atp2a1l, atp2a2a, atp2a2b, atp2a3,
atp2b1b, atp2b2, atp2b3a, atp2b3b, avpr1aa, avpr1ab, cacna1ab, cacna1ba, cacna1bb, cacna1c, cacna1da, cacna1e, cacna1g, cacna1ia, cacna1sa, cacna1sb, calm1a, calm1b, calm2a, calm2b, calm3a, calm3b, camk1da, camk1db, camk1gb,
camk2a, camk2b, camk2b1, camk2d1, camk2d2, camk2g1, camk2g2, camk4, cckar, cckbra, chrm1a, chrm1b, chrm2a, chrm2b, chrm3a, chrm3b, chrm5a, chrm5b, chrna11, cxcr4a, cxcr4b, cysltr2a, cysltr2b, drd1a, drd1b,
drd5a, drd6b, ednraa, ednrba, egfra, erbb2, f2r, gna11a, gna11b, gnal, gnaq, gnas, grin1a, grin2aa, grin2ab, grm1a, grm1b, grm5a, grm5b, grpr, hrh1, hrh2a, hrh2b, htr2aa, htr2ab,
htr2b, htr2cl1, htr4, htr5aa, htr5ab, htr6, htr7, htr7a, htr7b, htr7c, ighv4-5, itpka, itpkb, itpkca, itpkcb, itpr1a, itpr1b, itpr2, itpr3, ltb4r2a, ltb4r2b, mylk4a, mylk4b, nos2a, nos2b,
ntsr1, orai1a, orai1b, orai2, oxtra, p2rx1, p2rx2, p2rx3a, p2rx3b, p2rx4a, p2rx4b, pde1a, pde1cb, phka1a, phka2, phkb, phkg2, plcb2, plcb3, plcb4, plce1, plcg1, plcg2, pln1, ppiaa,
ppifa, ppifb, ppp3ca, ppp3cb, ppp3cca, ppp3ccb, prkacaa, prkacab, prkacba, prkacbb, prkcaa, prkcba, prkcbb, prkcg, ptafr, ptger3, ptgfr, ptk2bb, ryr1a, ryr1b, ryr2a, ryr2b, ryr3, si:ch211-132f19.7, si:ch73-383l1.1,
si:dkey-206f10.1, si:dkey-251i10.1, si:dkey-28b4.8, si:dkey-63b1.1, slc25a4, slc25a5, slc25a6, slc8a1a, slc8a1b, slc8a2b, slc8a3, slc8a4a, sphk1, sphk2, stim1a, stim2a, stim2b, tacr1a, tacr1b, tacr2, tacr3a, tacr3l, tbxa2r, tnnc1a, tnnc1b,
tnnc2.1, tnnc2.2, zgc:56235
